Organism: Macaca mulatta
Source: Gene Ontology annotations
Aspect: biological process
Evidence codes: IBA biological aspect of ancestor; IEA electronic annotation

Genes annotated directly: involved in, IEA (21):
- ARGLU1 (arginine and glutamate rich 1)
- DDX17 (DEAD-box helicase 17)
- DDX5 (DEAD-box helicase 5)
- FMR1 (Fragile X messenger ribonucleoprotein 1)
- HNRNPA1 (heterogeneous nuclear ribonucleoprotein A1)
- HNRNPL (heterogeneous nuclear ribonucleoprotein L)
- HNRNPU (heterogeneous nuclear ribonucleoprotein U)
- NSRP1 (nuclear speckle splicing regulatory protein 1)
- PTBP1 (polypyrimidine tract binding protein 1)
- RBM15B (RNA binding motif protein 15B)
- RBM24 (RNA binding motif protein 24)
- RBM47 (RNA binding motif protein 47)
- RBM5 (RNA binding motif protein 5)
- RBM8A (RNA binding motif protein 8A)
- REST (RE1 silencing transcription factor)
- SAP18 (Sin3A associated protein 18)
- SRRM4 (serine/arginine repetitive matrix 4)
- THRAP3 (thyroid hormone receptor associated protein 3)
- THUMPD2 (THUMP domain containing 2)
- TRA2B (transformer 2 beta homolog)
- ZBTB7A (zinc finger and BTB domain containing 7A)

Genes annotated directly: involved in, IEA; IBA (7):
- RBFOX3 (RNA binding fox-1 homolog 3)
- TIA1 (TIA1 cytotoxic granule associated RNA binding protein)
- PUF60 (poly(U) binding splicing factor 60)
- WTAP (WT1 associated protein)
- RBFOX2 (RNA binding fox-1 homolog 2)
- CELF6 (CUGBP Elav-like family member 6)
- RBFOX1 (RNA binding fox-1 homolog 1)

Genes annotated directly: involved in, IBA (15):
CELF2, NOVA1, SRSF3, A0A5F7ZPQ2, KHDRBS3, TIAL1, RBM7, SRSF7, SRSF10, LOC713490, YTHDC1, SRSF9, RBM11, KHDRBS2, SRSF8

Genes annotated directly: involved in, IBA; IEA (8):
RBM15 SRSF12 KHDRBS1 RBM25 CELF4 CELF3 NOVA2 CELF5

GO term: regulation of alternative mRNA splicing, via spliceosome
Any process that modulates the frequency, rate or extent of alternative splicing of nuclear mRNAs.
Identifier: GO:0000381
Synonyms: regulation of alternative nuclear mRNA splicing, via spliceosome
Parent terms: is a regulation of mRNA splicing, via spliceosome
Regulates: regulates alternative mRNA splicing, via spliceosome
